Organism: Macaca mulatta
Source: Gene Ontology annotations
Aspect: biological process
Evidence codes: IBA biological aspect of ancestor

Genes annotated directly (1):
- GART (phosphoribosylglycinamide formyltransferase, phosphoribosylglycinamide synthetase, phosphoribosylaminoimidazole synthetase): involved in, IBA

Further genes annotated to more specific terms (1):
- APRT

GO term: adenine biosynthetic process
The chemical reactions and pathways resulting in the formation of adenine, 6-aminopurine, one of the five main bases found in nucleic acids and a component of numerous important derivatives of its corresponding ribonucleoside, adenosine.
Identifier: GO:0046084
Synonyms: adenine anabolism; adenine biosynthesis; adenine formation; adenine synthesis
Parent terms: is a purine nucleobase biosynthetic process; is a adenine metabolic process
Child terms with annotated genes: adenine salvage (1)
